Organism: Homo sapiens
Source: Harmonizome dataset Allen Brain Atlas Adult Human Brain Tissue Gene Expression Profiles
Set type: tissue
Association: gene-tissue associations by differential expression of gene across tissues
Measurement: gene expression by microarray

High expression (1308):
FOXN1 BICRA SEPHS1P4 HBE1 ADGRF1 C20orf173 TREX1 IL2RB CNR2 IFNA1 LINC01144 ADH4 SOS2 TAS2R1 USP29 F2RL1 SLC27A1 GALP UTF1 KIF20A TMEM213 HTR6 PRODH2 KLKB1 SPRR4
TP53 IYD CEACAM4 CXCR1 LCE2A LOC729141 DUXA MYL11 CDKAL1 SLC34A3 UBOX5 SPANXB1 EHMT1 PCDHB17P PCGF2 PTF1A SMYD5 VGF DEFB128 FUT8-AS1 DUSP8P1 FFAR3 FXYD3 POLR2J2 LINC01114
SLC6A10P CXCL8 PRRX2 ZNF157 MAP1LC3C ESR1 MMP11 EMILIN3 NYX HORMAD1 SEMA4A SPANXN5 ZKSCAN2 TAL1 INTS1 PAX8 LOC400590 INSL4 NCKAP1L SFMBT2 AGXT TPSG1 TMBIM4 NEU3 TTLL2
FAM74A1 ADM2 CLEC10A SPANXA2-OT1 MAPT-AS1 CASP8 BTBD18 LOC442517 H2AB2 NPAS1 FHIT SCGB1C1 UTY RIPK4 TLR10 PRR22 CIMIP7 MAGEB16 TREML1 CD7 AJM1 KLK9 PAXIP1-AS2 ZNF688 ALDH3B1
NME3 TRIM61 MED28 OR11H12 SACK1E SMCR5 ZFPM1 FBXL19-AS1 BHLHE23 LIME1 MON1B OR4C12 DMWD TMPRSS2 CTSLP6 OR1I1 SPEF1 GLB1L2 CDC42EP2 PPP1R36 S100A3 LMO7DN HAR1A LOXHD1 LBX2
LOC644762 LRRC30 DEFB124 ADAMTSL5 SPINK7 LHFPL7 FGD2 KRTAP5-7 TPO NPY4R ABRAXAS2 LOC401913 ALOX15B ABCG1 CYP3A43 RNLS HAP1 XXYLT1 KRTAP12-4 PHLPP1 MUSK OR2A5 LCE3E CPS1-IT1 SLC25A51P1
MYBL2 TMEM175 TBC1D28 POLR2A HAPLN3 AVPR2 PAFAH2 MIR205HG ASB16 ZNF775 CDR1 VNN2 LINC00304 MUC2 CCDC97 GABRR3 HBD RNF222 FGFBP1 HOXB-AS3 H3C2 ARID3C PRF1 NKX6-1 TCL6
CYP2B6 HMGA2 EIF5AL1 ZNF771 LRP6 NDOR1 SCGB1A1 IL17RE TLX1 FAM219A ADAMTSL4-AS1 GTPBP3 HAS1 IZUMO1R LINC01061 UTP15 C1QL4 SPATA2L ATP1B4 GPR25 GABRR1 INTS5 LENEP NEU2 CD300LB
RAX PIK3R6 PCDHGA7 LOC100147773 SLAMF9 NUDT13 SHROOM1 CLDN19 LYPD2 SMR3A LINC03042 MIR646HG LSMEM2 PAX1 CYP2A13 KRTAP13-4 EN1 TCN1 SPRR2E LOC100129852 TM6SF2 DUSP15 SPN KLK14 CNDP2
EFCAB3 CCDC177 APCDD1L CXCR3 PDE4B KRT86 TMEM277P TOM1 OTX1 FBXL8 SELE DKK4 PLOD1 NPAS3 LPAL2 GLO1 NAALADL2 C20orf141 LOC389199 RAVER1 IL31 MIR1-1HG EGF GH1 PTGIR
LILRA6 SHISA3 TNXB OR2G6 VAMP5 TBKBP1 EXOC3L2 CILP2 ARHGAP27P1 EVA1B AMIGO3 SYNE3 SCGB2A2 ZBTB7C-AS2 KRTAP9-2 TBC1D27P PATL2 KLHL30 GNAZ FBN3 RARRES2 KRTAP5-9 KMT2D SPCS2 KRTAP4-12
COA4 R3HDML APEX2 RETNLB F7 URAD FAM43A LCE1E ZDHHC1 GNAO1 SP7 LINC00320 PARD6G-AS1 MAFG-AS1 CD6 DENND4B IVL GAS8-AS1 PMEL PDE6H KYNU CGB1 HMGB1P16 GPHA2 LINC01002
FBXL19 LYSET PLEKHG7 CD93 CD3G PHETA1 BRD3OS BSND GATA3 KCNJ4 AMN BARX2 LINC02913 CYP11B1 ARPIN PRM3 GJB3 OPRD1 ADARB2-AS1 CALML5 FGF3 LCE3A PROP1 KRTAP12-1 LRG1
C7orf57 TNNI1 LY9 OR2H1 RAB42 ZNF788P LGALS3BP KRTAP9-8 KLRC1 ACE2 FAM174C ALOXE3 SLC4A1 KRTAP4-3 DUX4L3 ZDHHC12 EBPL TARS3 GHRHR SIGLEC17P NXF3 PATE3 TMEM191B FGF23 C22orf46P
NKX1-2 LINC00261 OR4K1 TPT1 OR2AT4 FXN SCGB3A2 CRABP1 GDF11 LINC01278 LTBP4 LOC646513 PLSCR3 PDE6G AOC1 ZDHHC8 FOXD4 LCE1A CTF1 RPL37 ACKR5 EMC3 NRL ITIH1 SNX20
LOC728673 SLC17A9 HLA-DQB2 RNF139 SLC6A3 CALR TMEM82 ZNF569 OR6Q1 LINC00608 BEST4 LCE1C LOC727803 LHX3 MTCP1 VWA7 SUGT1P1 WFDC10B KCNG4 SOX2-OT YIF1B CELF6 KISS1 PLA2G10 LARP1BP1
CLDN6 ITGAL FLJ45482 HELZ2 KRTAP1-3 PHGR1 NICOL1 LPAR5 NPC1L1 GPR12 C7orf25 FBXL14 LOC100268168 METTL4 CHRAC1 RANBP17 MGC24103 PRR13P3 GJD3 GPR37 MOS RIPPLY3 LENG9 PFN3 BAALC
ZFP30 SERPINB9P1 AMER2 PEBP4 GPR152 PPBPP1 MUC3A HMX3 TTLL9 TBXT ANKRD65 SPEM2 KISS1R KCND1 CITED4 AMZ1 KRTAP2-1 SUN5 PLA2G4D HDGFL1 KLHDC7A PSPH APCS FAM47C ZNF746
HSDL2-AS1 HOXC4 CCDC85B C9orf163 INKA1 SETSIP PPID MUC12 GBP6 PRDM6 JCHAIN PLIN4 PRB3 TLK2 CDK3 KCNK7 ARHGAP27 RGS9BP FKRP DEPDC7 MTMR9LP TBC1D22A POU2F3 TH OR10C1
OR7E5P GDF6 PRLHR DKKL1 ADGRG2 CPA3 LCE1D ACE TTTY13 TPTEP1 PCGF5 CABP5 BIN1 KLHL33 KAT2B AQP2 BHLHA15 H6PD CASKIN1 ANKRD53 KRT3 AGAP2-AS1 HOXC5 PITX2 RPP25L
PFN1P2 ADAR ADA2 AMDHD2 CASZ1 C3orf52 EVPL FCRL2 C11ORF48 CCL21 UFSP1 ANO2 GPR84 CYP2W1 H1-7 ZBTB12 KRTAP10-8 SNRPD3 PCDHB1 HCRTR1 TEAD3 SPINDOC LOC339059 RBPJP6 LDHAL6A
C9orf152 TWF1 LOC113230 MYOG PLA2G12B SLPI BLID AP1M2 SPATA18 KRT81 TARM1 PRSS58 TMEM201 AQP7P1 SPMIP5 POMP NLRP4 KLRC4 DHX40 ENHO NPNT ALDH3B2 SEPSECS KAAG1 FOXI3
TYMSOS CFAP65 SCTR MGC27345 LOC401242 OR10H2 C19orf38 OR2T27 UGT2A1 ABCG8 GLIS2 ZNF146 LOC401131 SLC22A12 IFNAR2 DNAJC22 HMGCS2 FREY1 KRTAP9-4 ALPG RRBP1 CEACAM16 FAM120C IL12RB1 ZFP3
TMEM278 ALOX12B RPA4 CALHM3 CD200R1 NFIL3 MDFI RGS13 GATA2 KRTAP6-3 ATAD3C MAFA TSPO HCRT WASH7P ACP3 IFT52 LOC648987 GDF5 OLIG3 ADGRF3 OLMALINC G6PC1 MUL1 OMG
KLRC2 CLCA4 BIN3-IT1 WDR38 PIF1 GPR156 LGALS7 ZMIZ1 ZNF665 HNF1A-AS1 DEFB135 LINC00319 TMEM33 STAT5A GYPC TEDAR CIMIP5 PHETA2 CDH16 TTK CLRN2 ULBP1 PROKR1 OR11A1 OLIG1
FLT4 GALR3 KLHL14 BST1 WNT5B WDTC1 LOC440173 ACTL7A HAPLN2 LOC400099 NXNL1 SERHL2 ZNF512 SCUBE1 VASN PI3 FAM124A OR6X1 OR4C15 CYSLTR1 ATP4B COL6A3 SCP2D1-AS1 RPL23A TTTY3B
FAM157A HOXB9 ARHGAP11A SH2D3A SLC4A9 CHMP4C OR6N2 TMPRSS12 ATOX1 KRTAP2-3 B3GAT1-DT KRABD5 FAM238C CDH20 CRIPTO3 SMCO3 RHBDD3 LPAR2 GOLGA7 FOXR1 SPATA32 APOC4 PP14571 LINC02901 PMPCB
RPP38-DT FLJ36848 C19orf25 SLC6A19 HELZ RLN2 GORAB NTN1 BCL2L11 PNPLA5 CUTALP CWC15 BAGE3 TMEM72 CISH LINC01548 OLIG2 TEKT4P2 ZNF362 UMOD EBF3 ARID1B POLR1A DBX1 OR10H5
IPMK CCL18 GFRA1 SCAF1 LHB ZNF676 PAX7 PNPLA3 EVI2A APOA4 SMARCA5 LOC100288788 MUC4 OR2B11 CHRM5 TAAR5 LINC02897 RRP36 LOC100128416 LPIN3 GCGR LOC100128364 TSKS UCN2 PHF19
RPS23 MAP2K7 PSORS1C2 IRX4 HS3ST3A1 IL4I1 ABITRAM TIGD7 DDX18 LIMS1 LCN6 PRB4 NOL6 KIAA1958 LDHB CBLC TZMP1 SGSH RGPD8 SIX6 SCML4 LRRC3 SOX21 ZNF579 ASB16-AS1
KIF12 ZNF707 CALCA MAL SMARCA2 HMHB1 NKX2-3 ASTL TTLL7 KRTAP2-4 NKX2-5 LRIG3 HTR1D FECH KLRC3 PRPH LRCH4 BUD13 VSIR DKFZP434A062 PTPN22 CSF3R SVIP GPSM3 KPRP
MEFV ZBED3 GPR62 CIMAP1C KRTAP19-8 ZNF213 ADRA1A ASCL5 NPR3 GALE ZNF580 DCAF17 PRDM10-DT ACSM5 RAPSN TMEM239 ABCA10 TEX44 CTSE MTRR LOC100270746 GALNTL6 POLM CSAG3 ISOC1
MACC1 FRMD3 POU3F2 TMEM151B GSTA5 BTNL8 ACRV1 ACTL10 GPBP1L1 BTNL10P TRAM1L1 CHST13 PRMT6 TM9SF4 SFT2D3 FRYL SPRY4 SLC22A3 SNHG5 PLAC4 LINC00687 GJA8 CNFN KRT85 CPEB2
MLPH SERPINF2 MYOD1 DPEP3 ZNF565 PDE6B STK32B LOC439951 ITPRID1 SOX8 KRTAP4-1 AQP8 LOC100128361 SLC22A15 MYF6 VWA5B1 SOWAHD DCD AGMO IL17REL NPFFR1 CLEC17A EPB41L4A-AS2 OR4F3 ZNF787
BKGD TIGD1 KLHL32 HAGLR TLCD5 CYP4B1 TMEM258 AIG1 FAM187B LSR LMX1B SERPINA6 CA3 HHIP-AS1 ZNF99 UCMA DARS2 TBCB C21orf58 GALR2 KRTAP10-12 ZNF853 HOXB13 TRGV5 GLYAT
NPBWR2 PEX12 KIRREL1 TNFRSF4 H2AJ ARHGEF5 TXLNGY LOC644083 KIAA1549 OR5L2 ATG4C PERM1 CTBP1-DT AJAP1 THAP10 ADAM15 FAM3D OTOS UGGT1 PGAP2 TIMM21 CD300C NPAP1 FNTA ZBTB3
AMBP KCNH6 IFI35 MSI1 PRSS56 REM2 FN3K GPIHBP1 AGBL2 OR5T2 LOC441454 CCDC70 CYP4V2 CLEC12A MXD3 SLC51B DEFB132 B4GALNT3 TSSK3 B3GNT6 IL21R ASAP3 SP6 S1PR1 LINC02908
C1DP3 FOLR2 TMEM229A TMA7 RPS29 AURKB GZMB STKLD1 SLC22A23 GPSM2 CDC14C GCA CSF1 MAP1LC3BP1 LY6G5C OR6M1 LCN9 SSTR3 ZBTB49 SPANXN2 PRRG4 JAM3 TYMS RUSC1-AS1 SHANK2-AS3
SLC23A3 TBATA EXOC5 LOC729887 ACSS3 SUN3 PCSK7 DBF4B PCDHB4 OTUD6B OR2T12 NOS3 ZNF333 SCARA3 SLC25A53 ZFP41 SPATA31E1 ZNF174 FAM110D EGLN3 CDH19 SNX30 PGBDF NOP14-AS1 LOC391334
OR52W1 DOCK5 RPS26P11 AQP4-AS1 FSTL3 DEFB118 LOC284912 APOD ZNF75A APOL5 OR10G2 FAM178B LHX9 AMOTL2 ROPN1 MAP7 PPBP OR10V1 IRF9 TNFRSF8 OR3A3 F9 LOC728743 TTLL8 SERPINB8
KLF1 PFN1 NHERF2 ZNF846 ALK LINC00652 USP54 GP1BA ZNF341 CPA5 SLC25A28 GPRC5D CLIC3 ZNF763 OR6V1 LITAF TNFAIP6 RPL23AP53 TRPV6 CARHSP1 IL34 LCE6A RBM22 SFRP5 PPP2R3A
LOC729088 VCY CSPG4 INPP1 EPM2A IFITM4P ZNF689 LOC390760 MAP4K5 NTMT2 RWDD2A DIPK1A NLRP11 TMEM214 SUSD5 CD3D EVX1 PRICKLE4 ALAS2 TMED2 BCDIN3D ZNF674 RTL4 OR52R1 ALB
OR2W5 ZNF467 FAM216B TRIM69 GUSBP1 NME4 PRAF2 PRR25 MAJIN KIR3DL1 RYBP TMEM171 KRT71 TMEM144 LIN52 SMTNL1 PDGFA PRR18 TAOK2 FPGT HAND1 GPR179 C3orf22 ZNF829 MCHR2-AS1
S1PR5 DIO3OS MARCO NKX2-8 PAK2 DNAI1 IGFLR1 ESPL1 CIMAP1D ACTBL2 BEX4 DLX4 TEKTL1 ASIC1 MMEL1 TBL3 NEO1 FRMD1 CCNB2 WASHC4 C1orf122 COL6A6 VAX2 CHRNB2 HHIP
OMA1 TRIM15 TP53TG5 VSTM2B ABCC6 HBA1 KLF16 SHTN1 FOXF1 FUT5 CTAGE10P BRAP HBA2 SCRT2 CT45A1 RXFP3 LEFTY2 H2AB1 GIGYF2 CCDC178 RSPH6A PTMA LYPD3 C11orf21 LDLRAD2
COX8C ADAM29 FOLH1 OR9Q1 CD300A GFRAL MTARC2 C1orf210 KRTAP5-1 COMP OR5H1 KLHL21 CCP110 FAM90A27P PPP1R14A SLAMF7 EFCAB11 ADA LOC100049716 MAMSTR TCF12 SC5D SAR1B GRIN2D C2CD4A
SLIRP SH2D2A TRIM24 PTGER2 SLC22A11 SLC2A4RG ALPP KRTAP10-6 FGD3 MRPL44 C21orf91 LLPH APOA1 TATDN2 MAPKAPK3 SFTPC LRRC8D LOC286359 HIBCH ACSM2A SPEM1 GGTLC1 CD27-AS1 STXBP3 NCKAP5L
ADAMTSL4 C5orf58 LINC00626 LUZP2 CCDC88A EGFL6 LOC728470 LOC644135 HBB TCP10L CYP7B1 RPL32 ITPRIP TMPRSS6 RPL13AP17 DEPDC1B PLA2G4F TMEFF1 RBP7 TEDC2 SLC39A11 RPS27 H2AC16 TRABD FTMT
PSD2 GGPS1 ZNF43 FNDC11 HSPE1P7 MTG1 PRSS8 BCORP1 LAMA1 SOX18 LOC644422 IRX1 ZNF66 CREBRF FKBP6 ST8SIA2 S1PR2 CBARP CTRB2 SELENOF NTF4 LOC284412 LOC100128816 RPL27 LGALS14
COX6B2 FCER1G FMNL2 PAIP2B VPREB3 TLNRD1 ATOSB GPR75 PDE4C UPF2 CCDC73 RLN3 PRKACG GRP SF3A2 GATA6 SLC25A47 SLIRP-OT1 ATXN3L ZNF609 SFT2D1 PRR13 ST3GAL5 PIGC KRTAP6-1
ARHGEF15 RPS27L BCAM TSACC UBXN2A LOC100289350 TICAM2 ZNF285 CAVIN4 ZNF841 PIM3 TRDN ST8SIA6 MTMR10 CCDC170 NLRC5 OBP2B PRDX6 ZNF252P ENPP2 LOC441601 PPP2R5A DACT2 RBPJ BOLA2
CYP2C8 TUT7 SLAIN1 ALG13 UTP23 ERMN DIMT1 OMP SLC37A2 DUOXA1 KCNJ2 ACSL1 TRIM10 TCEAL7 LRRC1 SGK2 MSLNL ISX KRTAP5-10 AK3 ZNF383 DNAJB11 SOX30 ZBTB11-AS1 ATP8B3
ERLN MFAP3L QKI ATP11A ABHD17B TMEM88 CTTN PDE1C

Low expression (307):
BFAR, ZNF526, RMDN2, FHIP2A, SLC25A5-AS1, RGS12, KNTC1, DRC4, TTF1, ZNF79, SLC35A3, LOC441268, OSGIN2, PTPN21, CCDC117, LOC400684, HSCB, JAML, ATP13A1, DNPEP, IFT122, FBXO4, SARDH, EDEM1, RAD18,
MALT1, FBXO38, XPO7, LRRC66, MSH5, SRC, TRIM45, COG4, GNL2, THOC5, USP25, LRRC70, ANGPTL6, KLLN, RINT1, PRDM1, NPHP4, BSDC1, PRMT5, LOC727916, BTBD8, TKTL1, RIPOR3, DNAJC25, OGT,
ZBED4, DENND4C, ZW10, LPL, DNTTIP1, SPICE1, NELFCD, RPL23AP64, HCFC1, PANK2, FBXO17, BAZ1B, ST6GALNAC4, KLHL8, USF1, OAZ3, CARS2, FAM168A, ZNF563, ZNF517, STX3, TGFBRAP1, MED25, RABGAP1, POGLUT3,
UST, CHRNA6, CATSPERQ, TPCN2, FAM114A2, C2orf15, CEP126, FRMPD1, MIER3, FMNL1, MPI, TCTN3, CIP2A, TMEM120B, GMDS, NUP62, PARP11, FPGS, OSER1, PRO2012, SLC38A10, KDM1A, SPATA33, LOC114224, PIN4,
BMS1P20, LOC100131943, CLHC1, GAN, NUDT4, TAF4B, HS1BP3, CARD17P, FEM1A, PFAS, ELOA, AKT1, TBC1D3, IDE, OR7G1, ACER2, ZNF541, BANK1, MCPH1, PCGF1, PPP5C, MARS1, LAMC1, TBC1D16, MAP4K2,
MTMR4, DORIP1, OXNAD1, BPNT1, MARVELD3, FBF1, PDSS2, STK38L, LINC00515, UBAC2, SEPHS1P1, CUL7, DSE, CEP104, SPIN3, NAT9, PIGG, PTAR1, TIMM44, DENND2D, WFIKKN2, SLC7A8, KCTD15, NME6, LOC100288560,
PCDHGB1, ZFAT, ALPL, RASGRP1, THAP12, NUP98, SLC25A38, ZNF606, FAM218A, ZNF140, NADK, ASTE1, GTF3C2, IFT38, YOD1, FAM107A, EFHC1, ABHD15, ATF6, ATP13A3, VPS35L, ALKBH8, C12orf43, ADAT2, TTI1,
LRCOL1, HNRNPKP3, MKNK2, CCDC18, OR2L8, ABHD10, RTL3, ZDHHC5, PDS5A, ATRIP, ZKSCAN4, TEK, NCOA1, LINC02145, NIPAL2, GALNT3, ZFP64, SLC25A43, PDCD4-AS1, CCDC142, ADAMTS14, THBS3, RHBDF1, USP28, CASP8AP2,
USP19, CRB1, EZH2, GGCX, RIC8A, RCC1L, ZNF419, CAD, CCDC138, GTF2A1, KARS1, DRICH1, COP1, DPP8, PTGR2, PABPC4, LRRC56, GBA1LP, CHRNA2, CLK2, STK31, GALNT4, CYP4F12, RASD1, ODAD3,
NOP9, PARD6B, RUBCNL, LOC642661, CNST, LARP4B, DDX42, AP1S3, CSNK1G1, NHEJ1, KRT13, NFATC2IP, PRRC2A, CFAP96, ERAL1, C19orf53, PCGF3, SNX11, ATG2A, WDR11, RALGAPB, WRNIP1, CNOT10, DNAAF5, PRMT9,
ILF3, ERCC8, PARK7, LNX2, CNEP1R1, PRKY, MRPS27, TUBG2, EXO5, DGCR5, ATG4B, MIDN, POLR3B, ECM2, SLC35B3, UCK2, KLHL41, URB1, ZNF544, SETDB1, STK17B, SPOP, FAM209B, COG7, RNF8,
DEDD, GATB, ERGIC1, ERCC6L2-AS1, HABP2, INTS11, FUZ, PPT2, LOC100130357, VPS26B, GNA15, PRUNE1, LTBP3, TBC1D1, CCDC107, U2AF1L4, PCNT, SLC24A5, THADA, ZNF135, C8orf44, RBMXL1, GINS2, SEC24C, C1orf162,
CFAP410, SOCS7, FAM95B1, GOLGA7B, ANKRD31, RUVBL2, ARL4D

Gene set: subcuneiform nucleus, right
